Organism: Mus musculus
Source: Enrichr library Allen Brain Atlas
Set type: genes expressed above or below the brain average in a brain structure
Resource: http://www.brain-map.org/

Up-regulated or higher (301):
Lsamp, Ormdl3, Ift81, Rcn2, Bag2, Ubr4, Scg2, Lrrc36, Mak, Arhgap36, Nipal3, Fhl1, C17ORF80, Pcsk1, Cdh2, Tacr3, Ascl2, Teddm1a, Rps19, Grid2, KIF4A, Mrgpre, N4bp1, Huwe1, Atp13a5,
Arhgap27, Ly96, Tubg2, Frat1, Klhl10, Aldh4a1, Gnl3l, Frmpd2, Cdc7, Carmil3, Cnga4, Aida, Gps1, Fah, Adcyap1, Zfp830, Smad5, Zcchc12, Cartpt, Nktr, Senp7, C17ORF74, Hdac7, Odad4, Aatf,
N4bp2, Peg10, Ndrg2, Cst3, Hap1, Trhr, Marveld3, Adamts2, Ece2, Stx16, Gpc4, C22ORF23, Tex22, Adamts1, Cd99l2, Stard3nl, Atoh1, Timp1, Podxl2, Dync2h1, LOC728392, ZNF23, Grtp1, Gpr101, Strc,
KIAA1024L, Pdilt, Ucp1, Sgsm1, Agxt2, Ccl24, Gpc3, Rpl37a, Il17f, Galns, CYP2J2, Rab9b, Wsb1, Tent5a, Spcs2, Ngb, Pfdn5, Qpctl, Anks6, Usp22, Rbm14, Frmd4a, Otp, Fam161a, Fzd5,
Csn2, Clec1b, Bex4, Cish, Tm9sf4, Rest, Itih3, Gask1a, Col22a1, Pcbp4, Erg, Tro, Isl1, Creb3l3, Il10rb, Nova1, Srsf2, Fxyd6, Tra2b, Asl, Usp29, Abhd8, Nenf, Zp3, Iqcb1,
Anapc4, Lrit2, Psmb4, AW554918, Gnai2, Pou5f2, Get1, Ccdc82, Cd200, Ate1, Foxj1, Nkain2, Tgds, Rtl5, Fbxo10, Slc37a1, Ipo9, Gpx3, Samhd1, Zfp57, Mesd, Adra2a, Vwa3a, Mcfd2, Cybb,
Scrg1, Poldip3, Slc12a4, Hcrt, Rps27a, Ppp1r14c, Cnn2, Abat, Rimklb, Rpn2, Nlrc4, C2ORF68, Tlr9, Il27ra, Nnat, Atg16l2, Pitpnm1, Stk33, Pacc1, Ecel1, Thsd1, Pgrmc2, Dlk1, Psme1, Pigl,
Cdhr2, Pnma3, Amy2b, Sptlc3, Fam193a, Esyt3, RSPH3, Zmym3, Spag16, Prmt2, Rcn1, Tmem176b, Ints8, Baiap3, Clu, Surf4, Fgfr3, Galr1, Sox11, Pkp3, Hpx, Hdac2, Ssr1, Lhx9, Wdr6,
Sema4g, Zfp639, Samsn1, Cpa4, Ddx55, Mindy4, Tmed10, Rps12, Pgrmc1, Gstz1, Calcr, Zmym4, Spint2, Cd83, Gabrq, Plagl1, Aspm, Gpr171, Ctxn2, Tubgcp3, Marchf7, C16ORF52, Rps8, Sgcz, Gpr50,
Blcap, Prpsap2, Hdc, Ccdc78, Sdc2, Asb4, Tekt1, Ccdc180, Arl10, Zdbf2, Tmx1, Chst7, Ghrhr, Dph2, Hyou1, Ppm1n, Nr0b1, Gtf3c2, Pam, Fzd9, Tm4sf20, Bsx, Lepr, Ptch1, Cacna2d1,
Tmem176a, Gal, Gnb2, Tm2d3, Erp29, Rpl3l, Hspa13, Gpld1, Ikzf4, Ttll8, Epcam, Tmem183a, Donson, Gzmk, Magel2, Pcdh17, Os9, Foxb1, Fezf1, Or5ar1, Slc35e4, Rbl1, Masp2, Nr5a1, Selp,
Syce1, Gsx1, Lfng, Pmch, Gdpd2, Dusp11, C17ORF98, Or56a3, Cnr2, Tmed4, Hc, Tmem145, Ankrd23, Pcsk1n, ZNF519, Fscn2, Msrb2, Esr1, Bcap31, Bub3, C20ORF194, Sfxn1, Gtf2i, Mycbpap, Brca1,
Tac2

Down-regulated or lower (300):
Fbxl18, Pno1, Asb11, Slc28a1, TCTE3, Upp1, Ankrd12, Mad2l1, Mc1r, Pld1, Rras, Muc5b, Exoc2, Plekho1, KIAA2018, Grxcr1, Tgif1, Evpl, Tfeb, Epha2, ZNF174, Tdg, Qrfpr, Mtnr1b, Acox3,
Gphb5, Wdr62, Krt39, Zbtb35, Itgb4, Ms4a1, Mylpf, Fbxl14, Fam3b, Psd4, Heatr5a, Gins3, Ttc39b, Tmprss12, Tmem106a, Wnk4, Dnaaf10, Ltb, Klb, C1ORF210, Eif1ax, Cyp2u1, Kcnc3, H3c8, Hp,
Abo, Inpp5d, Myo5c, Ddr2, C8b, Mrpl46, Fsip1, Ltbp2, Mllt6, Slc7a13, Lrrtm2, Cby2, C16ORF46, Pin1, Sec14l4, Ankle1, Star, Lrguk, Diaph1, St6gal1, Prr11, Cd3d, Apobec4, Slc37a4, Gramd2a,
Slc25a31, Adad1, Sycn, Lgi2, Bag5, Txndc8, Mc2r, Lrrc56, KIAA0586, C18ORF8, Tmem63b, Ccdc93, Clec16a, Sgcg, Recql, Cercam, Myf5, Ccdc157, Acsm5, Klk8, Crlf1, Ints5, C10ORF107, Rasef, Taf5l,
Tnfsf18, Ttll4, Gtf3a, P3h2, Fcer1a, Pabpc1l, Usp44, C17ORF67, Klhl6, Lpin3, Amtn, Glcci1, Igfals, Kcnn1, Ube3b, Dio3, Gpr160, Ogg1, Cldnd2, Crygc, Il9r, Ccne1, Gstk1, Sgsh, Ankrd7,
Crybb2, Il23r, Rft1, Sack1a, TAS2R4, C9ORF9, Pxmp4, Mob1b, Tppp2, Map3k10, Irak1bp1, Kcnk6, Aloxe3, Rin3, Lrriq3, Asb10, Tmem213, Pals2, Gpbar1, Pofut1, Gpr150, Dnai1, Fgd4, Dpp7, Gorab,
Tbxa2r, Hepacam2, Plpp6, Or6k2, Cript, Dppa2, Rbak, Cfap57, Zwilch, Plekhg4, Ift20, Fabp6, Zdhhc3, Evx2, Sco1, Harbi1, Slc36a3, Nhp2, Cd40lg, HIST2H3A, Tmem167, Hsd17b1, Depdc1b, Cpap, Bola1,
Pde6c, Tmed5, Otoa, Uba1, Rpia, SERHL2, Tuft1, Cdk6, Snip1, Sytl1, Hal, Stk10, Adam18, Gpr63, Otc, Rxfp4, Hes2, Ankrd53, Gpr155, Clcnka, Ppp3cc, Dph1, Zkscan3, Rnf5, Spty2d1,
Yipf7, Paqr3, A2ml1, Prrg2, Fcrl1, Mia2, Prss35, Wdr76, Irak4, C11ORF88, Adck2, Trim6, Rab33b, Supt7l, Soat1, Hoxd3, Lrrc8e, KIAA1407, Ddx60, C1qtnf5, C7ORF55, Klhl38, Dhdh, Arl6ip4, Dhx38,
Mkks, Ush2a, Pkd1l3, Ube2g1, Fam78a, Pls1, Pacrg, Zfp474, C2ORF76, Lta, Amdhd1, Syde1, Sntb2, Psmd9, Trim8, Gxylt2, Lrrc8b, Nox3, Coq3, Csf3, CXORF21, Fzd1, Rnf19a, Slc41a2, Lrrc39,
LOC100129520, Mob3c, Ttc36, Cwf19l1, Ankmy1, Tmem134, Vwa3b, Ube2w, Esf1, Chit1, Apob, Aoc3, Vamp5, Sucnr1, Cfap70, Pon2, Spry3, Trdmt1, Trim38, ZNF184, Shroom4, Ift70b, Ipp, Ttc9, Hltf,
Dbf4, Mrpl55, Lcn10, Tmem232, Cyp1a2, Cd70, Unc50, Arb2a, Man1c1, Fam47c, Ptcd3, Lrg1, Abhd6, Skp2, Mrgprx1, Gtsf1l, Hoxa6, Pfn3, Fcamr, Kif20a, Prr16, Prkd2, Polr3g, Zfp37, Polrmt

Set: shell of P-DMH
